Organism: Homo sapiens
Source: Harmonizome dataset Reactome Pathways
Set type: pathway
Association: protein-pathway associations from curated pathways
Measurement: association by literature curation

Genes (22):
ABCA4, DHRS9, HSD17B1, HSD17B6, LRAT, MYO7A, NAPEPLD, RBP1, RBP3, RBP4, RDH10, RDH11, RDH12, RDH16, RDH5, RDH8, RHO, RLBP1, RPE65, SDR9C7, STRA6, TTR

Gene list: The canonical retinoid cycle in rods (twilight vision)
Link: http://www.reactome.org/PathwayBrowser/#/R-HSA-2453902
